Twist1
Mus musculus, miEAA, TransmiR Transcription factors precursor

microRNAs (3):
mmu-mir-101c, mmu-mir-148a, mmu-mir-214
